Set: GOBP_DNA_GEOMETRIC_CHANGE
Species: Mus musculus
Database: MSigDB 2026.2.Mm, GO biological process
Description: DNA geometric change
Exact source: GO:0032392

Members (7):
- Hmgb1 (high mobility group box 1)
- Hmgb3 (high mobility group box 3)
- Blm (Bloom syndrome, RecQ like helicase)
- Wrn (Werner syndrome RecQ like helicase)
- Mterf1b (mitochondrial transcription termination factor 1b)
- Hnrnpa2b1 (heterogeneous nuclear ribonucleoprotein A2/B1)
- Mterf1a (mitochondrial transcription termination factor 1a)
